negative regulation of ATP metabolic process
Homo sapiens, miEAA, miRPathDB GO Biological process mature

microRNAs (11):
- hsa-miR-125a-5p
- hsa-miR-153-3p
- hsa-miR-19a-3p
- hsa-miR-200a-3p
- hsa-miR-21-5p
- hsa-miR-22-3p
- hsa-miR-223-3p
- hsa-miR-30c-5p
- hsa-miR-34a-5p
- hsa-miR-615-3p
- hsa-miR-9-3p
